Organism: Mus musculus
Source: Gene Ontology annotations
Aspect: biological process
Evidence codes: ISO sequence orthology

Genes annotated directly (3):
- Pim1 (Pim1, proto-oncogene, serine/threonine kinase): involved in, ISO
- Slc18a2 (solute carrier family 18 (vesicular monoamine), member 2): involved in, ISO
- Slc6a4: involved in, ISO

Further genes annotated to more specific terms (166):
Slc25a4, Stimate, Nedd4l, Psmc3, Psmd13, Mrln, Tlr9, Sln, Kcnc1, Pirt, Psmd12, Cacng4, Plcg1, Kcne3, Psmd11, Stim1, Park7, Cracr2a, Lgi1, Amigo1, Myo5a, Dlg4, Rasgrf1, Fxyd2, Crhbp,
Asph, Plcg2, Kif5b, Nlgn1, Dnm2, Stim2, Ntsr1, Atp7a, Pln, Sphk2, Cacng8, Ctss, Lrrc38, Kcnrg, Reln, Htr3b, Adrm1, Prrt1, Calm1, Fgf12, Psmd1, Cacng5, Shisa9, Adam22, Jph3,
Casq1, Rgn, Hcn1, Strit1, Nipsnap2, Zfas1, Vmp1, Clcn2, Map3k7, Kcna1, Dysf, Atp2a1, Oprm1, Tcaf1, Rph3a, Kcnj11, Psmc5, Psmc6, Mink1, Htr3a, Bmp4, Arc, Adrb1, Cacng7, Psmd14,
Asic2, Nr3c2, Gopc, Jsrp1, Grin2a, Cnksr3, Ank3, Ppargc1a, Cacna2d1, Alox5, Cbarp, Pla2g6, Wnk3, Crbn, Cacna1f, Fmr1, Chp1, Calm3, Psmd2, Stac3, Erln, Psmd3, Selenon, Psmd7, Ehd3,
Taco1, Cacng2, Pten, Gsg1l, Cacng3, Grip1, Atpsckmt, Tmem168, Psmc2, Cacnb2, Trpc6, S100a1, Ikbkb, Wnk2, Cacna1a, Kcnq1, Hpca, Cfl1, Arln, Rasgrf2, Cacnb3, Kcne2, Lrrc55, Rgs9, Snx27,
Prkg1, Fgf14, Snap25, Stac2, Gpr35, Uchl5, Cnih2, Kcnk3, Calm2, Oprl1, Psmc4, Edn1, Vamp2, Kcnc2, Ednra, Pink1, Kcnab1, Lrrc52, Stac, Ptafr, Pkd2, Gper1, Cabp1, Ubqln1, Scn1b,
Psmd8, Cacnb4, Lrrc26, Kcne1, Phb2, Tesc, Crh, Cnih3, Sco1, Nlgn3, Grk6, Fgf13, Coa8, Psmc1, Dapk1, Mtnr1b

GO term: regulation of transmembrane transporter activity
Any process that modulates the frequency, rate or extent of transmembrane transporter activity.
Identifier: GO:0022898
Parent terms: is a regulation of transmembrane transport; is a regulation of molecular function
Child terms with annotated genes: negative regulation of ion transmembrane transporter activity (37); positive regulation of ion transmembrane transporter activity (75); regulation of ryanodine-sensitive calcium-release channel activity (7); regulation of store-operated calcium channel activity (11); regulation of voltage-gated calcium channel activity (27); regulation of ATPase-coupled calcium transmembrane transporter activity (11); regulation of cyclic nucleotide-gated ion channel activity (1); regulation of delayed rectifier potassium channel activity (9); regulation of potassium:proton exchanging ATPase activity (1); regulation of cytochrome-c oxidase activity (8); positive regulation of oxidative phosphorylation uncoupler activity (2); regulation of NMDA receptor activity (18); regulation of AMPA receptor activity (35); regulation of sodium ion transmembrane transporter activity (14)
